Transcription factor: ZNF157 (zinc finger protein 157)
Species: Homo sapiens
Database: ChEA3 tissue library, osteoblast
Content: genes co-expressed with the factor in samples of this tissue

Co-expressed genes (300):
ACSL6, OLA1P2, HMGN5, MS4A10, TCEAL2, PCNPP2, OR4C3, RHBG, PAIP2B, AC092933.4, BTBD17, LCN8, CTRC, FOXA2, PSMC3IP, TMBIM7P, PDCD6IPP2, SPIB, OR1X1P, ZNF354B, RAD51C, AC093826.1, CA14, BBLN, MOCS2,
RP11-58E21.1, RPL37, CDH12, ZRSR2, SEC14L3, SAP18, RAB13, CCDC34, RPL26, BPIFA2, CTB-159G17.3, COX6B2, MAS1, PSMG4, CCDC88B, ELOC, SNRPF, SMIM10L1, WDR74, IGHG1, FBXO48, TMA7, HES2, CWC27, ESF1,
MARVELD3, UPF3B, AC131263.1, GEMIN6, SYF2, CCDC148, GPR82, RPS19, PIN4, HNRNPH3, LRG1, DRC8, UQCRB, SCRT2, RP11-66N5.2, NSA2, MRPS18C, CRYBB2P1, BORCS8, C9orf85, COA8, RND1, SELENOK, H2AC25, ATP5IF1,
COX6C, CCL5, ZNF3, NET1, FMC1, NUDCD2, RPL36AL, LDHBP1, CIAO2A, PDCD5, HSPE1, OARD1, MRPL57, KBTBD12, RP11-390M11.1, RP3-499B10.3, RPS2, SNF8, C22orf39, KIAA1210, RPS27L, SLIRP, HINT3, LSM3, ATP5F1E,
ROMO1, MRPS28, MCMDC2, SPATA31D4, ATP5MJ, AC109486.1, RPS12, CDC26, GUCY2EP, CHCHD7, TSR2, MRPL33, SEM1, PFDN6, RPS17, ZC3H8, TATDN1, CDKN3, TCEAL3, CATIP, SELENOH, ECEL1P1, RPAIN, COX6B1, CMC2,
GABRG3, RASSF3, HYAL4, HNRNPA1L3, AC005086.2, RPS24, COX7C, NDUFB1, CSF2RA, RPL36A, ASPHD1, SIGLEC10, CCDC13, AAMDC, ZNF428, UBL5, VIL1, HMGB1P17, EFCAB11, LLPH, NDUFA1, MYT1L, CH17-472G23.2, MYL6B, C1orf115,
ANP32A, PCLAF, TSLIG1, SNRPE, NDUFA7, C12orf57, NDUFAF8, ATP5MK, AGBL2, COX7B, HLA-V, SNRPG, GRAP2, UTP11, SUMO1, RPL7, XKR9, SNRPD1, USHBP1, ZNF707, NME7, NDUFC1, GCHFR, H2BC26, RBIS,
MRPS33, RPL41, MRPS17, LIM2, C1orf210, C5orf63, PAM16, SKA2, UQCR11, MTHFD2L, SLC25A21, ENY2, SCAND1, UQCC5, AC007040.11, MITD1, PECAM1, PIWIL3, AC007347.1, MFAP1, CFAP68, TRAPPC5, RP11-467J12.4, TCF23, ARL6IP4,
DPY30, NSG1, IFT25, BOLA3, RPL31, RP11-570L14.1, LSM5, RPL30, SMIM26, PET100, NUDT1, RPL17, ATP5PF, KCNJ6, ANKDD1A, CABP4, HRAS, NDUFB6, PPIAL4G, SF3B6, BAD, COX7A2, PRB1, RPS19BP1, ZNF101,
FKBP2, MICOS10, ARHGAP11A, C1orf167, PRAMEF7, MYO1F, NDUFB8, KLF17, DSCAML1, TMEM160, TOMM7, RP1-101G11.2, HSCB, DGCR6L, SREK1IP1, USP17L6P, NDUFS6, CEACAM8, SPACA6, PTCRA, ASRGL1, SLC22A6, BOLA2B, MRPL42, RPL37A,
FAM153A, PTRHD1, SPATA21, RBM47, RP11-380D15.2, FSD2, KRT8P7, NDUFAF6, ELOB, NDUFS5, AC012314.1, AC012314.2, AC012314.3, AC012314.4, AC012314.5, AC012314.6, MZT2A, OR5BD1P, NFKBIB, ZMAT2, EXOSC3, ARL16, NDUFB3, MRPL13, DNAAF1,
ZNF326, HINT2, MRPS21, BCAS2, RPS27, IFT54, C16orf95, UQCRH, RPL32, LAMTOR2, SV2C, MTRES1, CA11, SIAE, MIX23, SIVA1, NSRP1, RP11-229P13.2, BCCIP, TAF7L, TZMP1, NAA38, TAF3, NECTIN4-AS1, DEMA1
